Transcription factor: Hoxc8 (homeobox C8)
Species: Mus musculus
Database: TFLink, small-scale evidence

Targets (37):
- Ly6f (lymphocyte antigen 6 family member F): inferred by curator [TRED]; PMID 17202159
- Pxmp2 (peroxisomal membrane protein 2): inferred by curator [TRED]; PMID 17202159
- Smad1 (SMAD family member 1): inferred by curator [TRED]; PMID 17202159
- Sgpp1 (sphingosine-1-phosphate phosphatase 1): inferred by curator [TRED, TRRUST]; PMID 17202159, 15699330, 29087512, 10224145
- Elmo2 (engulfment and cell motility 2): inferred by curator [TRED]; PMID 17202159
- Plagl1 (pleiomorphic adenoma gene-like 1): inferred by curator [TRED]; PMID 17202159
- Srd5a2 (steroid 5 alpha-reductase 2): inferred by curator [TRED]; PMID 17202159
- Pou6f1 (POU domain, class 6, transcription factor 1): inferred by curator [TRED]; PMID 17202159
- Msln (mesothelin): inferred by curator [TRED]; PMID 17202159
- Ncam1 (neural cell adhesion molecule 1): inferred by curator [TRED]; PMID 17202159
- Spp1 (secreted phosphoprotein 1): inferred by curator [TRED, TRRUST]; PMID 17202159, 29087512, 10224145
- Serpinf1 (serine (or cysteine) peptidase inhibitor, clade F, member 1): inferred by curator [TRED]; PMID 17202159
- Eef1b2 (eukaryotic translation elongation factor 1 beta 2): inferred by curator [TRED]; PMID 17202159
- Hes2 (hes family bHLH transcription factor 2): inferred by curator [TRED]; PMID 17202159
- Ccl7 (C-C motif chemokine ligand 7): inferred by curator [TRED]; PMID 17202159
- Il1r2 (interleukin 1 receptor, type II): inferred by curator [TRED]; PMID 17202159
- Ankrd1 (ankyrin repeat domain 1): inferred by curator [TRED]; PMID 17202159
- Nqo1 (NAD(P)H dehydrogenase, quinone 1): inferred by curator [TRED]; PMID 17202159
- Ly6a (lymphocyte antigen 6 family member A): inferred by curator [TRED]; PMID 17202159
- Adam19 (ADAM metallopeptidase domain 19): inferred by curator [TRED]; PMID 17202159
- Tagln (transgelin): inferred by curator [TRED]; PMID 17202159
- Ccl2 (C-C motif chemokine ligand 2): inferred by curator [TRED]; PMID 17202159
- Clec10a (C-type lectin domain family 10, member A): inferred by curator [TRRUST]; PMID 29087512, 21773674
- Cnn1 (calponin 1): inferred by curator [TRED]; PMID 17202159
- Tubb5 (tubulin, beta 5 class I): inferred by curator [TRED]; PMID 17202159
- Nkd2 (naked cuticle 2): inferred by curator [TRRUST]; PMID 29087512, 17094106
- Cxcl10 (C-X-C motif chemokine ligand 10): inferred by curator [TRED]; PMID 17202159
- Krt19 (keratin 19): inferred by curator [TRED]; PMID 17202159
- Slc16a4 (solute carrier family 16 (monocarboxylic acid transporters), member 4): inferred by curator [TRED]; PMID 17202159
- Llgl1 (LLGL1 scribble cell polarity complex component): inferred by curator [TRRUST]; PMID 29087512, 21773674
- Ly6c1 (lymphocyte antigen 6 family member C1): inferred by curator [TRED]; PMID 17202159
- Fzd2 (frizzled class receptor 2): inferred by curator [TRED]; PMID 17202159
- Ass1 (argininosuccinate synthetase 1): inferred by curator [TRED]; PMID 17202159
- Pcna (proliferating cell nuclear antigen): inferred by curator [TRED, TRRUST]; PMID 17202159, 29087512, 20097160
- Pmp22 (peripheral myelin protein 22): inferred by curator [TRED]; PMID 17202159
- Smad6 (SMAD family member 6): inferred by curator [TRRUST]; PMID 20016939, 29087512
- Gas1 (growth arrest specific 1): inferred by curator [TRED]; PMID 17202159
